negative regulation of dopamine receptor signaling pathway (GO:0060160)
Mus musculus, miEAA, GO Annotations indirect mature

microRNAs (5):
mmu-miR-664-3p, mmu-miR-324-3p, mmu-miR-124-3p, mmu-miR-181a-5p, mmu-let-7d-5p
